# GOMF_SNORNA_BINDING

Organism: Mus musculus
Source: MSigDB 2026.2.Mm, GO molecular function

snoRNA binding

Members (34):
Bysl, Ddx21, Dhx37, Dkc1, Gar1, Heatr1, Imp3, Imp4, Isg20, Nhp2, Nolc1, Nop10, Nop14, Nop56, Nop58, Nudt1, Nudt16, Nudt16l1, Nudt16l2, Nudt4, Nudt5, Nudt7, Nufip1, Pdcd11, Prkdc,
Rrp9, Sde2, Sf3a3, Snu13, Tbl3, Utp25, Utp6, Wdr3, Xrcc5

Exact source: GO:0030515
